Organism: Danio rerio
Source: FishEnrichr library GO Biological Process GeneRIF Predicted zscore
Set type: genes predicted for the term from their co-expression with genes already linked to it

Genes (96):
wls, gli1, hoxc9a, fzd2, vclb, gpc4, dlx3b, mdka, slc4a2a, prpf8, cyp2aa9, ism1, nog1, cers2b, dusp6, hoxb1a, fgfr2, fgf3, selenon, cad, olig4, krt8, cdon, zeb1b, efemp2a,
meis3, csad, cdx4, meis1b, lamb1a, amotl2a, meox1, msgn1, gli2a, dag1, myf5, col4a6, plod1a, arf1, dla, ybx1, igf2bp1, pes1, ephb4b, zbtb16a, cldn5a, serpinh1b, sulf1, rax, fras1,
lama1, inppl1a, frem1b, fzd7a, crabp2a, hes3, pard6gb, efnb2b, ephb4a, ackr3b, neurog1, net1, notch3, vangl2, col18a1a, lft1, akt2, boc, cdkn1ca, gli2b, foxc1a, cdh2, ajuba, e2f7, dld,
fbn3, her8a, dlc, hoxd4a, fgfr1a, cemip2, lrp5, nkx2.7, gata5, tfap2c, wnt5b, jam3b, sec31a, smo, creb3l2, alcamb, mmp15b, hmcn2, greb1, ewsr1a, yap1

Gene set: rhombomere 6 development (GO:0021572)
